# ERF human tf ARCHS4 coexpression

Organism: Homo sapiens
Source: Enrichr library ARCHS4 TFs Coexp
Set type: genes whose expression correlates most with the named gene across public RNA-seq samples
Resource: http://amp.pharm.mssm.edu/archs4

Genes (299):
CEP170B, PSMD3, POM121, PPP1R12C, FSCN1, NFE2L1, OGFR, TTYH3, UBA1, SEPTIN9, RAB35, BCL9L, NACC1, MGAT4B, TKT, SRCAP, CLCN7, TMEM259, CNOT3, SH3GL1, PTBP1, CAPNS1, BCAR1, EIF4G1, MED25,
LENG8, KLF16, TMEM184B, ADAM15, PKD1P1, AKT1S1, CPSF1, MAP3K11, HNRNPUL1, MED15, RAI1, PFKL, ZNF282, TFE3, IRAK1, UBTF, RP11-958N24.1, SETD1A, SLC1A5, GATAD2A, PTPA, NDST1, ZNF787, SMPD4, CORO1B,
KIAA2013, EML3, STRN4, MYH9, FLII, EIF4H, GNAI2, SH3BP5L, DVL3, NECTIN2, NELFB, ATXN7L3, PRR12, ANKRD52, PRKCSH, MINK1, CIZ1, LDB1, SZRD1, LAMP1, PXN, MAFK, INF2, PLEKHM2, SPINDOC,
ACIN1, CDC42EP1, NOMO1, CLPTM1, SLC4A2, ERGIC1, SF3A2, CAPN1, PBX2, PPP6R1, ATXN2L, NIBAN2, YKT6, PIK3R2, CDC42BPB, EDC4, CHERP, GCN1, EPHB4, ACTN4, TGFB1, AGRN, TNRC18, PRRC2A, ATN1,
SMARCD1, RECQL4, ZDHHC5, SYMPK, PTPN23, AP1S1, SIX5, PGAP6, ULK1, IRF2BP1, DUS1L, RAB5C, ARHGDIA, AXIN1, TRAF7, NDOR1, HCFC1, ZBTB12, SENP3, RPS6KA4, PKM, P4HB, SELENON, VARS1, SEC16A,
KDM5C, HIRA, SNRNP70, NEURL4, PITPNM1, FGFRL1, CIC, AKT2, KMT2B, SH3GLB2, SDF4, CERS2, FBRSL1, TPD52L2, KHSRP, XAB2, ZMIZ2, MYBBP1A, HDAC7, SMARCD2, ZNF316, MOGS, EPN1, CDC37, INPPL1,
ANAPC2, GIT1, MAZ, DLST, CSNK1D, CCAR2, CHMP4B, LASP1, CPSF7, TSPAN17, SRRT, HDGF, TAF15, DDX54, PES1, CLUH, SLC39A7, PTMS, MAP2K2, RAB1B, U2AF2, CHTF8, RABL6, RAVER1, PPP1R14B,
ZYX, ZNF777, MBD3, DCAF15, TBC1D9B, USP19, CLASRP, ZDHHC8, SBF1, PLEC, LRP10, GSK3A, EEF2, ZC3H7B, TMEM250, SND1, BSG, ISY1-RAB43, PLCB3, DNM2, UBE2M, SCRIB, WIZ, TRIM28, PLXNA1,
SEC61A1, SACK1H, MTA2, HSF1, AKT1, WDR1, SLC7A1, SBNO2, TMEM63B, GAK, GALNT2, CARM1, ZNF768, FZR1, RNF40, ZNF598, CDK16, DAPK3, REXO1, PLXNB2, INTS1, LZTS2, FLNA, LMNB2, USP5,
HNRNPUL2-BSCL2, GIPC1, SREBF1, DHX38, DAZAP1, ZNF512B, DVL1, FBXL19, POLRMT, PPP1R9B, RUSF1, CENPB, FURIN, BAG6, SREBF2, SF1, LRP5, SLC2A4RG, BOP1, HNRNPL, SCYL1, ARFGAP1, PRPF19, SRF, MYO1C,
NCOR2, PCNX3, SIN3B, MTA1, MAP7D1, UPF1, INO80E, ZBTB7B, PLOD3, BTBD2, GLYR1, SMG5, CAPN15, SUPT6H, KLHL17, CSNK1G2, SART1, NUCB1, STK11, GRINA, SKI, PKN1, PNPLA6, LRFN4, RHOT2,
LAMA5, ZNF865, TAOK2, GANAB, ATP13A1, USF2, CNOT12, ABL1, LMF2, RAD23B, NOP9, EIF3B, FKBP10, REPIN1, GNB2, PIEZO1, APH1A, BAX, GTF3C1, FBRS, INCENP, ATAD3A, SUPT5H, SRRM2
